# cold-induced sweating syndrome 2

Organism: Homo sapiens
Source: GenCC gene-disease validity submissions

Genes (1):
- CLCF1 (cardiotrophin like cytokine factor 1): strong (autosomal recessive, Labcorp Genetics (formerly Invitae)) PMID:16782820 PMID:16952376

Identifier: MONDO:0012467
